# MEIS3 (Meis homeobox 3)

Organism: Homo sapiens
Source: ChEA3, GTEx co-expression library
Content: the 300 genes whose expression follows the factor's most closely across GTEx samples

Co-expressed genes (300):
SHISAL1, OLFM1, NCS1, HSD11B1L, CAMK2N1, SHANK1, CAMK2A, KCNN1, CACNB3, LINGO1, CCK, BTBD2, CBX6, NANOS3, C2CD4C, NSMF, CNRIP1, ELFN2, SLC17A7, TTC9B, SNPH, ADGRA1, NRSN2, FXYD7, PACSIN1,
PRKAR1B, AGAP3, KCNH3, NR2F1-AS1, BRSK1, NPTXR, STX1A, DEAF1, JPH3, C1orf216, SYN1, TSPOAP1, SEPTIN3, MAP1A, KCNC2, DGKZ, CABP1, TAFA2, STUM, SMIM10L2B, MPPED1, FBXO41, DPF1, MAP3K10, TAFA1,
LRFN2, LY6H, KIF5A, PHF24, ENTREP2, GABBR2, ERC2, CREG2, BRD3OS, SNCB, GDAP1L1, RAPGEF4, YWHAH, FAM81A, LIMK1, IDS, KCNIP3, C1QL2, ATCAY, ASIC2, RAB6B, GPRIN1, RUNDC3A, BMERB1, BRINP2,
DOK6, FEZF2, COL26A1, ENC1, CACNG3, PNMA8B, GABRA3, ZDHHC22, GAP43, ATXN7L3, KCNK4, PALM, LRFN5, NALF1, PDZD4, SYN2, FAM163B, SULT4A1, PLPPR5, GNG3, C2orf80, ELAVL4, SMIM43, SOHLH1, NRG3,
RASL10A, LMO4, PTER, CACNG8, STMN3, KCNC4, LINC01476, NRN1, CTNNA2, CACNG7, PCDH19, MIR137HG, TMEM121, KCNV1, ADGRB2, MAPK10, SEMA6B, TBR1, VSTM2L, FBLL1, MAPK8IP2, CLIP3, PGM2L1, RNF208, FSD1,
CHN1, NRCAM, SEPTIN5, DZIP1, TAGLN3, FXYD6, SEZ6L, APC, KIF3C, DLG4, GRM7, KIF1A, NEUROD6, HRK, CA11, AK5, FAM171A2, SCN3B, KCNAB2, MAP2, MORN4, EPHA5, CDK5R1, NYAP1, LINC01930,
SLITRK1, GNB1, DLX1, TNPO2, SEMA4F, CCDC184, NPM2, GRIN2D, CRMP1, DLGAP1, PSD, C11orf87, HPCAL4, CLEC2L, FAM120A2P, CASKIN1, LINC01234, SYT13, LANCL2, MMP17, SERP2, STK32C, KCTD16, DPP10, RAB3A,
DLGAP1-AS4, MGAT5B, TMEM59L, SYP, PTPRD-DT, HDGFL3, HECW1, ARHGDIG, PNMA6A, CEP15, PPFIA2, GRIN2A, BHLHA9, ABHD8, KIF5C, CPNE6, LRRC4B, VAMP2, FDX2, ADGRB1, EMX2, SYT3, DSCAM, DLG2, KIAA1549L,
MLLT11, BEX5, AGAP1, GRIA3, REEP2, CELF4, PDXP, TUBB2A, KCNIP4, NAT14, NELL2, LINC02217, DLGAP3, CCDC85B, B3GAT1, DCX, CSMD1, NOS1AP, RIMS3, DAGLA, MCF2L2, SHC3, R3HDM1, SCG3, CCDC92,
THY1, PPP5D1P, SYNGR3, CALM3, PGBD5, SVOP, ATRNL1, PNMA3, CDK14, APBA1, EIF4E1B, TMEM132D, FOXG1, LINC01821, SMIM10L2A, MTA3, MCHR1, B4GALNT4, BRINP1, MIR124-2HG, DOC2A, FRMPD4, CHD5, CEND1, SCAMP5,
PPP1R9B, JPH4, AGBL4, FOXRED2, PFN2, DLGAP2, CBLN2, MYRIP, LINGO2, VXN, TFPT, FMN2, CHRNB2, NAPB, NOVA2, SLC25A22, MEGF8, SLC35F1, CNIH2, ARNT2, SYT1, NCAM2, PIN1, SLC6A17, NECAB1,
PLPPR3, ZNF771, NELL1, STOML1, NRSN1, TTC7B, GRIA2, DNM1, CELF5, LHX2, CDH9, LINC01007, SMIM45, PRRT1, FAIM2, PPP4R4, CHST10, TNR, NLGN2, FRS3, GPM6A, UNC5A, RPH3A, ASTN1, TMEM240
